Set: GOLPH3
Species: Homo sapiens
Database: Enrichr library BioPlex 2017
Set type: proteins that physically interact with the named protein or belong to its complex
Resource: http://bioplex.hms.harvard.edu/

Genes (19):
ST3GAL1, GMPPA, GPRC5C, P2RX1, CHST6, TNFRSF8, P2RY12, SLC39A5, C5AR2, ENTPD7, PNKD, AMIGO3, RASSF8, P2RY8, RCC1L, DIPK2A, TSR3, GMPPB, CHSY3
